microRNA set: positive regulation of mitochondrion organization (GO:0010822)
Species: Mus musculus
Database: miEAA, GO Annotations indirect mature

microRNAs (22):
- mmu-miR-1192
- mmu-miR-150-5p
- mmu-miR-155-5p
- mmu-miR-185-5p
- mmu-miR-205-5p
- mmu-miR-329-3p
- mmu-miR-344-3p
- mmu-miR-3473a
- mmu-miR-34a-5p
- mmu-miR-362-3p
- mmu-miR-363-5p
- mmu-miR-466f-3p
- mmu-miR-466m-3p
- mmu-miR-466o-3p
- mmu-miR-466q
- mmu-miR-467f
- mmu-miR-495-3p
- mmu-miR-669c-3p
- mmu-miR-669f-3p
- mmu-miR-696
- mmu-miR-709
- mmu-miR-882
